# N-acylphosphatidylethanolamine metabolic process

Organism: Homo sapiens
Source: miEAA, miRPathDB GO Biological process mature

microRNAs (1):
hsa-miR-30e-3p
